# Glycogen storage disease type 7

Organism: Homo sapiens
Source: Enrichr library Rare Diseases AutoRIF Gene Lists
Set type: genes associated with a disease
Resource: https://amp.pharm.mssm.edu/geneshot/

Genes (101):
UGT1A1 CTRL TFEB SFN LAMP1 UMOD MTM1 EPM2A PYGL G6PC1 GALC PKD1 CFTR RAPSN MARS1 AGL M6PR EBP LATS1 FOS DBP MGA CGA MADD IGF2
G6PC3 CTNNB1 PYGM CAD DICER1 STAM ACTN3 DROSHA GLA MIP AMPD1 SLC37A4 SMPD1 CYBB HPRT1 REN SHBG LAMP2 APP PIP CD4 CDA MPI TERT BACE1
MSN SCD GYS1 AFP IGF1 OMG OFD1 G6PD HP PFKM MTOR DMD SLC2A4 PGD RPE HNF1A PRKAG2 CDK4 HBA1 ABO AFM PGM1 LPL ACE NMI
OMD NPS GPT NOTO TG PHKA1 HBD RHO PKD2 POLE RBP4 APOB IGF2R GBE1 HNF1B GAA PKHD1 TOX MARCO SLC25A13 PPL POMC GALE CIC COL1A2
ATG7
